Set: b-1 b cell homeostasis
Species: Homo sapiens
Database: Harmonizome dataset GO Biological Process Annotations 2015
Description: The process of regulating the proliferation and elimination of B cells of the B-1 subset such that the total number of B-1 B cells within a whole or part of an organism is stable over time in the absence of an outside stimulus. B-1 B cells are a distinct subset of B cells characterized as being CD5 positive, found predominantly in the peritoneum, pleural cavities, and spleen, and enriched for self-reactivity. (Gene Ontology, GO_0001922)
Link: http://amigo.geneontology.org/amigo/term/GO:0001922
Set type: biological process

Genes (4):
ABL1, HIF1A, SH2B2, TNFAIP3
